TG(22:2(13Z,16Z)/18:0/18:3(9Z,12Z,15Z))
Homo sapiens, Harmonizome dataset HMDB Metabolites of Enzymes

Link: http://www.hmdb.ca/metabolites/HMDB54374
Set type: metabolite
Association: protein-metabolite associations by manual literature curation
Measurement: association by literature curation

Genes (34):
LIPC, LIPE, P4HB, MOGAT3, SLC27A1, CETP, CEL, PNLIPRP2, MOGAT1, CPT2, APOA5, APOB, DGAT2, MOGAT2, DGAT1, CES1, APOE, LIPA, PNPLA3, MTTP, APOC3, LIPF, PLB1, MGLL, APOA1,
PNLIP, LIPG, APOA4, CPT1B, CPT1A, CD36, PNPLA4, LPL, PNLIPRP1
